Organism: Rattus norvegicus
Source: Gene Ontology annotations
Aspect: biological process
Evidence codes: IBA biological aspect of ancestor; IEA electronic annotation; IMP mutant phenotype; ISO sequence orthology; ISS sequence or structural similarity

Genes annotated directly (10):
- Eif4ebp3 (eukaryotic translation initiation factor 4E binding protein 3): involved in, IEA
- Rara (retinoic acid receptor, alpha): acts upstream of or within, ISO
- Tpr (translocated promoter region, nuclear basket protein): involved in, ISS; ISO
- Scrib (scribble planar cell polarity protein): involved in, ISO
- Eif2ak4 (eukaryotic translation initiation factor 2 alpha kinase 4): involved in, ISS; ISO
- Zfp598 (zinc finger protein 598): involved in, ISO
- Eif4ebp1 (eukaryotic translation initiation factor 4E binding protein 1): acts upstream of or within, ISO | involved in, IMP PMID:11865047; IEA; IBA; ISO
- Ago2 (argonaute RISC catalytic component 2): involved in, ISS; IEA; ISO
- Bank1 (B-cell scaffold protein with ankyrin repeats 1): acts upstream of or within, ISO
- Fmr1 (fragile X messenger ribonucleoprotein 1): involved in, ISS; ISO

Genes annotated directly: involved in, IEA; ISO (7):
Eif4e2, Eif4ebp2, Gigyf2, Larp1, Paip2, Paip2b, Rbm4

Further genes annotated to more specific terms (5):
Eif2s1, Atf4, Rpl13a, Hhex, Pml

GO term: negative regulation of translational initiation
Any process that stops, prevents, or reduces the frequency, rate or extent of translational initiation.
Identifier: GO:0045947
Synonyms: down regulation of translational initiation; down-regulation of translational initiation; downregulation of translational initiation
Parent terms: is a regulation of translational initiation; is a negative regulation of translation
Regulates: negatively regulates translational initiation
Child terms with annotated genes: negative regulation of translational initiation in response to stress (4); negative regulation of cytoplasmic translational initiation (2)
